Organism: Homo sapiens
Source: miEAA, GO Annotations indirect mature

microRNAs (5):
- hsa-miR-16-5p
- hsa-miR-100-5p
- hsa-miR-15a-5p
- hsa-miR-99a-5p
- hsa-miR-26b-5p

microRNA set: meiotic DNA recombinase assembly (GO:0000707)
